# WAY-299821

Organism: Homo sapiens
Source: Probes & Drugs

Targets (4):
- RAB9A (RAB9A, member RAS oncogene family): biochemical pActivity 5.5
- NPC1 (NPC intracellular cholesterol transporter 1): biochemical pActivity 5.45
- KMT2A (lysine methyltransferase 2A): biochemical pActivity 4.4
- MEN1 (menin 1): biochemical pActivity 4.4
